# Transcription: chromatin modification: other

Organism: Caenorhabditis elegans
Source: WormCat

Genes (34):
eya-1, wdr-5.2, T01B7.5, chaf-2, sop-2, epc-1, lin-49, nap-1, sumv-2, wdr-5.3, cec-7, mtq-2, bet-2, T22B7.4, cir-1, vps-13A, bet-1, rtfo-1, ZK973.9, vps-72, rbbp-5, trr-1, chaf-1, phf-14, chd-3,
R151.8, ztf-30, spt-16, wdr-5.1, ztf-2, mbtr-1, mrg-1, lin-53, sumv-1
